GO term: ganglioside GM1 transport to membrane
Species: Macaca mulatta
Database: Gene Ontology annotations
Description: The directed movement of ganglioside GM1 to membrane.
Identifier: GO:1905572
Parent terms: is a ceramide transport; is a glycolipid transport; is a carboxylic acid transport; is a localization within membrane
Aspect: biological process
Evidence codes: IEA electronic annotation

Genes annotated directly (1):
- PSAP (prosaposin): involved in, IEA
